ZNF687 (Homo sapiens): relations recorded in curated interaction databases

ZNF687 interacts with ADARB2 (HPRD) [PMID 17000644]; ALDH18A1 (HPRD) [PMID 17000644]; ARID5B (HPRD) [PMID 17000644]; ARIH1 (IntAct/BioGRID) [PMID 28514442]; ASF1A (BioGRID) [PMID 34079125]; ATF2 (BIND) [PMID 15546613]; ATRX (BioGRID) [PMID 34780483]; BCKDK (HPRD) [PMID 17000644]; BMI1 (BioGRID) [PMID 24457600]; BRD1 (BioGRID) [PMID 31753913]; BRD2 (BioGRID) [PMID 31753913]; BRD3 (BioGRID) [PMID 30554943, 31753913]; BRD4 (BioGRID) [PMID 30554943, 32416067]; BRPF3 (BioGRID) [PMID 31753913]; CCNF (BioGRID) [PMID 33729478]; CDC16 (IntAct/BioGRID) [PMID 28514442, 33961781]; CDK2AP1 (IntAct/BioGRID) [PMID 26496610]; CDK2AP2 (BioGRID) [PMID 33283408]; CDK7 (IntAct) [PMID 29568061]; CDKN2A (IntAct/BioGRID) [PMID 27229929]; CENPB (IntAct/BioGRID) [PMID 26496610]; CENPV (HPRD) [PMID 17000644]; CHD2 (HPRD) [PMID 17000644]; CHD3 (BioGRID) [PMID 28977666]; CHD4 (BioGRID) [PMID 32744500].
ZNF687 interacts with CIC (BioGRID) [PMID 29844126]; CIT (BioGRID) [PMID 31586073]; CSNK2A1 (IntAct/BioGRID) [PMID 32707033, 33961781, 35271311, 36736316]; CSNK2A2 (IntAct/BioGRID) [PMID 23455922, 26186194, 28514442, 32707033, 33961781, 35271311 and 1 more]; CSNK2A3 (BioGRID) [PMID 36736316]; CSNK2B (BioGRID) [PMID 33961781, 35271311]; DDX24 (IntAct/BioGRID) [PMID 26496610]; DOT1L (BioGRID) [PMID 35850772]; DVL2 (BioGRID) [PMID 24981860]; E2F1 (BIND) [PMID 11799066, 11799067, 15706352, 15731768]; E2F2 (BIND) [PMID 15706352]; E2F3 (BIND) [PMID 15706352]; E2F4 (BIND) [PMID 11799066, 11799067, 15525513, 15706352, 15782160, 15861133]; EED (BioGRID) [PMID 24457600]; EGR2 (BIND) [PMID 11909874]; EGR3 (BIND) [PMID 11909874]; ELF1 (IntAct/BioGRID) [PMID 35140242]; ELF4 (IntAct/BioGRID) [PMID 35140242]; ESR1 (IntAct/BioGRID) [PMID 31527615]; FAM120C (HPRD) [PMID 17000644]; FAXC (BioGRID) [PMID 33961781]; FOXM1 (BIND) [PMID 15654331]; GATAD2A (IntAct/BioGRID) [PMID 26496610, 28514442, 33961781]; H2AC4 (BioGRID) [PMID 27248496]; H2AC8 (BioGRID) [PMID 27248496].
ZNF687 interacts with H2AX (BioGRID) [PMID 28242625]; H2BC10 (BioGRID) [PMID 34079125]; H2BC21 (BioGRID) [PMID 35271311]; H2BC4 (BioGRID) [PMID 34079125]; H2BC6 (BioGRID) [PMID 34079125]; H2BC7 (BioGRID) [PMID 34079125]; H2BC8 (BioGRID) [PMID 34079125]; H4C1 (BioGRID) [PMID 30804502]; H4C11 (BioGRID) [PMID 30804502]; H4C12 (BioGRID) [PMID 30804502]; H4C13 (BioGRID) [PMID 30804502]; H4C14 (BioGRID) [PMID 30804502]; H4C15 (BioGRID) [PMID 30804502]; H4C16 (BioGRID) [PMID 30804502]; H4C2 (BioGRID) [PMID 30804502]; H4C3 (BioGRID) [PMID 30804502]; H4C4 (BioGRID) [PMID 30804502]; H4C5 (BioGRID) [PMID 30804502]; H4C6 (BioGRID) [PMID 30804502]; H4C8 (BioGRID) [PMID 30804502]; H4C9 (BioGRID) [PMID 30804502]; HDAC1 (IntAct/BioGRID) [PMID 23752268, 26496610, 34709266, 35271311]; HDAC2 (BioGRID) [PMID 35271311]; INO80B (HPRD) [PMID 17000644]; INTS1 (BioGRID) [PMID 20133760].
ZNF687 interacts with INTS3 (BioGRID) [PMID 20133760]; INTS5 (BioGRID) [PMID 20133760]; INTS6 (BioGRID) [PMID 20133760]; JARID2 (BIND) [PMID 15542826]; JUN (BIND/IntAct) [PMID 15546613, 25609649]; KCTD17 (IntAct/BioGRID) [PMID 26186194, 28514442, 33961781]; KDM5A (BIND) [PMID 15949438]; KDM5C (IntAct/BioGRID) [PMID 26496610]; KIAA2013 (IntAct/BioGRID) [PMID 26496610]; LHX2 (IntAct/BioGRID) [PMID 35140242]; LHX4 (IntAct/BioGRID) [PMID 35140242]; LLGL2 (IntAct/BioGRID) [PMID 28514442, 33961781]; MBD1 (BIND) [PMID 14633992]; MBD3 (IntAct) [PMID 25123934]; MECP2 (BIND) [PMID 14633992]; MED23 (IntAct/BioGRID) [PMID 25281560]; MED6 (BIND) [PMID 15808511]; MEN1 (BioGRID) [PMID 35850772]; MRFAP1L1 (BioGRID) [PMID 33961781]; MYC (BioGRID) [PMID 30415952]; NOTCH2 (BioGRID) [PMID 33961781]; NR2C2 (BioGRID) [PMID 30463901]; NR3C1 (BioGRID) [PMID 31182584]; NUP43 (BioGRID) [PMID 37689310]; OGT (HPRD) [PMID 17000644].
ZNF687 interacts with P4HA1 (BioGRID) [PMID 33961781]; P4HA3 (IntAct/BioGRID) [PMID 28514442, 33961781]; PARP1 (BIND) [PMID 15808511]; PARP12 (HPRD) [PMID 17000644]; PHF21A (BioGRID) [PMID 34709266]; PLCD4 (BioGRID) [PMID 33961781]; PNMA2 (BioGRID) [PMID 33961781]; POLR1E (BioGRID) [PMID 34079125]; POLR2A (BIND) [PMID 15899964]; PPP1R10 (HPRD) [PMID 17000644]; PRDM5 (IntAct/BioGRID) [PMID 28514442, 33961781]; PTGR1 (IntAct/BioGRID) [PMID 26496610]; PYCR3 (BioGRID) [PMID 33961781]; PYHIN1 (BioGRID) [PMID 28077445]; RB1 (BIND) [PMID 15949438]; RBAK (HPRD) [PMID 17000644]; RBL2 (BIND) [PMID 15525513, 15861133]; RCOR1 (BioGRID) [PMID 34709266]; RHOBTB1 (BIND) [PMID 15949438]; RIGI (BioGRID) [PMID 32513696]; RNF2 (BioGRID) [PMID 24457600]; RNF4 (BioGRID) [PMID 29180619]; RPL15 (BioGRID) [PMID 33961781]; RPN2 (BioGRID) [PMID 35271311]; RREB1 (HPRD) [PMID 17000644].
ZNF687 interacts with RSBN1 (HPRD) [PMID 17000644]; SIRT6 (BioGRID) [PMID 34244565]; SLX4 (BioGRID) [PMID 37071664]; SMARCA4 (BIND) [PMID 15780937]; SNX6 (BioGRID) [PMID 24981860]; SOX2 (IntAct/BioGRID) [PMID 23667531]; SPTBN1 (HPRD) [PMID 17000644]; SRSF10 (BioGRID) [PMID 22939629]; SSRP1 (BioGRID) [PMID 35271311]; SUMO1 (IntAct/HPRD) [PMID 17000644]; TAF1 (BIND) [PMID 15899964, 15988478]; TERF2IP (BioGRID) [PMID 34079125]; THRA (BIND) [PMID 15808511]; TIPARP (BioGRID) [PMID 35439318]; TLR6 (HPRD) [PMID 17000644]; TOP3B (BioGRID) [PMID 35748872]; TRIM67 (BioGRID) [PMID 36215168]; TSPYL1 (IntAct/BioGRID) [PMID 24981860, 28514442, 33961781]; TSPYL2 (IntAct/BioGRID) [PMID 24981860, 26496610, 32296183]; UBE2O (BioGRID) [PMID 22939629]; UNC80 (BioGRID) [PMID 22939629]; VIRMA (BioGRID) [PMID 29507755]; WDR26 (BioGRID) [PMID 22939629]; WDR33 (HPRD) [PMID 17000644]; YEATS4 (IntAct/BioGRID) [PMID 26496610].
ZNF687 interacts with YY1 (IntAct/BioGRID) [PMID 35140242]; ZBTB2 (BioGRID) [PMID 33301849]; ZBTB33 (BIND) [PMID 15543138]; ZCCHC10 (BioGRID) [PMID 33961781]; ZMYND11 (HPRD) [PMID 17000644]; ZMYND8 (IntAct/BioGRID) [PMID 24981860, 26496610, 31753913, 33283408]; ZNF174 (HPRD) [PMID 17000644]; ZNF263 (IntAct/BioGRID) [PMID 28514442]; ZNF317 (HPRD) [PMID 17000644]; ZNF408 (IntAct/BioGRID) [PMID 28514442, 33961781]; ZNF460 (BioGRID) [PMID 33961781]; ZNF592 (IntAct/BioGRID/HPRD) [PMID 17000644, 26496610]; ZNF653 (BioGRID) [PMID 33961781]; ZNF768 (HPRD) [PMID 17000644]; ZRANB1 (BioGRID) [PMID 35944360]; ZSCAN12 (HPRD) [PMID 17000644].